Organism: Homo sapiens
Source: Probes & Drugs

Targets (20):
- FBXO3 (F-box protein 3): biochemical pActivity 5.45
- RORC (RAR related orphan receptor C): biochemical pActivity 4.65
- THRB (thyroid hormone receptor beta): biochemical pActivity 4.55
- KMT2A (lysine methyltransferase 2A): biochemical pActivity 4.75
- HPGD (15-hydroxyprostaglandin dehydrogenase): biochemical pActivity 4.45
- ALOX15 (arachidonate 15-lipoxygenase): biochemical pActivity 5.5
- TGR: biochemical pActivity 4.95
- PLEC (plectin): biochemical pActivity 5.34
- MAPT (microtubule associated protein tau): biochemical pActivity 5.45
- CASP1 (caspase 1): biochemical pActivity 4.6
- KDM4E (lysine demethylase 4E): biochemical pActivity 4.95
- BLM (BLM RecQ like helicase): biochemical pActivity 4.6
- ALDH1A1 (aldehyde dehydrogenase 1 family member A1): biochemical pActivity 5.0
- FFP: biochemical pActivity 4.85
- POLB (DNA polymerase beta): biochemical pActivity 4.3
- HSD17B10 (hydroxysteroid 17-beta dehydrogenase 10): biochemical pActivity 5.0
- L3MBTL1 (L3MBTL histone methyl-lysine binding protein 1): biochemical pActivity 4.6
- MEN1 (menin 1): biochemical pActivity 4.75
- MAPK1 (mitogen-activated protein kinase 1): biochemical pActivity 4.5
- GAA (alpha glucosidase): biochemical pActivity 4.55

Compound: PD231550
